Organism: Homo sapiens
Source: miEAA, miRPathDB GO Molecular function mature

microRNAs (2):
hsa-miR-4301, hsa-miR-212-3p

microRNA set: double-stranded methylated DNA binding
